# endocardium disease

Organism: Homo sapiens
Source: Harmonizome dataset DISEASES Text-mining Gene-Disease Association Evidence Scores
Set type: disease
Association: gene-disease associations from automated text-mining of biomedical literature
Measurement: association by text-mining

A heart disease that is located_in the innermost layer of tissue that lines the chambers of the heart. (Human Disease Ontology, DOID_0050825)

Genes (281):
PRTN3, CRP, FN1, DLL1, F3, SH3BP5, F2, AMDHD2, CD79A, NPL, NALF2, SERPINH1, CNMD, SUCLG2, MTM1, PLAT, SUMF2, ERAS, GLRXP3, SERPINC1, PTPRN2, CAT, CD4, CEACAM8, MPO,
OR10T2, AQP9, TAFAZZIN, MSRA, GAPDHS, MATK, C1QBP, FCGR2A, AGRN, IVD, LCK, F5, LBP, TAX1BP1, TBX1, PEX19, SSRP1, MPIG6B, ITGA2B, IL6, FAM120A, ALB, LEFTY1, PIK3C2A, NEBL,
PRB3, OR5K1, CYP4V2, OR3A1, FTL, FTH1, MUC21, OR4F29, DNPH1, NECTIN1, CA5B, OR6B2, ACTN2, PIDD1, MARCO, GNPDA1, TNNI3, PER2, F12, HPR, SMUG1, CXCL16, CSRP3, LYZ, BLVRA,
JPT1, SLC25A16, IGLV9-49, PMS2P1, GAPDH, PLG, ICAM1, ENTPD2, TRIM21, RTP4, PER1, PROC, CS, VCAM1, SRPX2, PPIA, BAG6, ENO1, URB2, PRF1, GAA, VWF, KCNJ13, PHF12, CFP,
LNX2, JMJD6, TNF, MOGS, PPBP, PTCH1, GAB2, DYNC1I2, FBXO21, HSPD1, F8, CXCL8, RO60, RGMB, SFI1, LNX1, A1BG, S100A11, LAMTOR3, ATG4C, HM13, TLR2, CCDC112, KIF21A, IDUA,
NAAA, NEUROD4, NLRC5, PLEK2, TMEM131, ODC1, GPR84, SLURP1, FABP3, ESYT1, PNP, PRSS21, ST20, ARRDC3, HP, PCSK6, LPO, APEH, GRB2, SLC6A1, ANGPT1, APOH, VPS4B, MIB1, ARMC10,
EMC3, MBTPS1, OR10K2, NAA10, FBN1, TNMD, CCNE1, ZYX, BTNL2, SCPEP1, NEUROD2, FIP1L1, NDUFS2, SERPINF2, SCIN, CNOT8, IL10, IL16, ALLC, GNB1, EPX, IVL, NQO2, GLUL, WDFY2,
GZMB, CNOT1, IDH3G, RNF19B, PRIMA1, IDH3A, CDAN1, SECISBP2, RND3, TOX, IDH3B, MTUS1, GOT1, PDP1, LTF, THBD, CSF1R, ELOVL6, SLC43A2, POMC, MUC5B, CCL23, AURKC, TIMP1, GOT2,
PDGFRA, MAFB, SLC6A11, KRT83, ZNF77, C5AR1, WDHD1, SCG5, KMT2A, SLC6A7, ADGRV1, PPEF1, STAG2, SERPINE1, CYTIP, TCEA1, TLR4, GUSB, OCM2, ADSL, ICA1, ITGA2, PKP2, TXNRD1, ALPG,
SOCS5, ALPP, ALPL, KARS1, OCM, NPB, KAT8, TSN, PF4, SELE, CR2, FUT2, GH2, ATOH1, ADORA2B, TNNT2, IARS1, OR10R2, RNH1, C1S, PTH1R, HTRA3, IFI30, IGLV3-10, LRSAM1,
CD5, RAET1E, SEBOX, DFFB, CFH, PNMA1, ITGA4, HTRA1, HCAR2, IL1B, SELP, MAZ, GLB1, KDR, GPR162, CD99, ALOX15, RAD23B, WIF1, ITGB3, MAPK8, ANXA5, SLC7A5, FBL, MTHFR,
AHR, RFXANK, MED28, HLA-E, EVC, CEACAM6
